Set: Abnormal Lymph Node Morphology MP:0002339
Species: Mus musculus
Database: Enrichr library MGI Mammalian Phenotype Level 4 2024
Set type: genes associated with a phenotype
Resource: http://www.informatics.jax.org/

Genes (205):
6430548M08Rik, Abca5, Abhd17c, Adamts9, Afdn, Akap13, Alox15, Aloxe3, Amelx, Angpt2, Ano2, Armcx1, Asah1, Atp1a1, Baat, Bloc1s6, Brap, Btc, C1ORF21, C1qtnf1, Ca6, Cacnb4, Cadps2, Cand1, Carmil3,
Cd200, Cd40lg, Cdca7l, Chst2, Chst4, Chsy1, Chuk, Clcnka, Cndp2, Cngb3, Cntn5, Cobll1, Crlf2, Csmd3, Ctsl, Cxcl1, Cxcr4, Dach2, Diaph1, Dnah2, Drgx, Dsp, Duox2, Ebf1, Epha2,
Eppin, Erlec1, Eya2, F2r, Fasl, Fas, Fat3, Fbxo25, Fgf20, Fkbp11, Fkbp4, Foxn1, Foxp3, Fsd2, Fubp1, Fzd9, Gapvd1, Gba1, Gnl2, Gnptab, Gp2, Gpbar1, Gpc1, Gpr132, Gpr155,
Gsg1l, Guca2a, Hephl1, Hpgds, Ids, Ifng, Iglon5, Il18bp, Impact, Inmt, Irf4, Itga6, Itgal, Jak3, Jun, Kat8, Kcnab2, Kcnmb4, Krt27, Krt28, Krt5, Lamp3, Lrfn2, Lrrtm2, Lsm8,
Lta, Luc7l, Mboat2, Mcl1, Mllt10, Mmp2, Morc4, Mreg, Mtap, Naa10, Naa38, Ncf1, Nfatc2, Nfe2l2, Nfkb2, Nlrp3, Nmnat2, Nnat, Nol3, Nos3, Nox4, Npas2, Nrsn2, Nucb1, Pabir2,
Padi4, Pak5, Parva, Paxx, Pdcd6ip, Pdk2, Pdlim7, Pglyrp4, Phactr1, Pla2g5, Plcb1, Plppr5, Polrmt, Ppp2r2d, Ppp2r5a, Ppp2r5c, Prf1, Prkch, Prkdc, Proser2, Ptger1, Ptgis, Ptpn2, Ptprz1, Rab11fip2,
Rac1, Rag2, Rasgrp1, Rbm22, Relb, Reln, Rgs3, Rhag, Ripk1, Rlim, Rnf208, Rnpepl1, Rpl12, Sall3, Sfmbt2, Sgpl1, Sharpin, Sidt1, Slc17a8, Slc29a3, Slc37a2, Slc38a7, Slc6a6, Slitrk5, Sox14,
Sox21, Spred1, Stag1, Stim1, Sugp1, Sult1a1, Syngr1, Tbx3, Tbxa2r, Tcaf2, Tekt1, Tle4, Tmem184b, Tmem237, Tmem86a, Tomm6, Tppp3, Traf6, Trak2, Trap1, Trp53inp2, Tyro3, Ubtf, Ulk3, Vamp4,
Wdfy3, Yy2, Zfand6, Zfp354a, Zfp503
